# pigment cell differentiation (GO:0050931)

Organism: Danio rerio
Source: FishEnrichr library GO Biological Process GeneRIF Predicted zscore
Set type: genes predicted for the term from their co-expression with genes already linked to it

Genes (84):
ajuba, akt2, alcamb, amotl2a, arf1, cad, carm1, cdh2, cdon, cemip2, cers2b, col18a1a, col4a5, col4a6, cyp2aa9, dag1, dld, dlx3b, dvl2, elavl1a, ephb4a, ephb4b, etv4, ewsr1a, fbl,
fbn3, fermt2, fgfr1a, foxd3, frem1b, fzd7a, gli1, gli2a, gli2b, gpc4, greb1, gspt1l, hcfc1a, hdac1, heatr1, hmcn2, hoxb1a, hoxd4a, igf2bp1, inppl1a, jam3b, krt8, lama1, lamb1a, meis3,
mmp15b, mthfd1b, net1, nolc1, notch3, nucleolin, paics, panx1a, pard6gb, pcna, pdgfra, pes1, plod1a, prpf8, ror2, sae1, sec31a, selenon, smarca4a, smarcc1a, smo, ssrp1a, sulf1, tcf3a, tfap2a,
tfap2c, utp25, vangl2, vclb, wls, wnt5b, yap1, ybx1, zbtb16a
